testicular
Homo sapiens, Harmonizome dataset GeneRIF Biological Term Annotations

Set type: biological term
Association: gene-biological term associations from literature-supported statements describing functions of genes
Measurement: association by literature curation

Genes (228):
GRB7, FGF4, PGR, RUNX3, ATF7IP, TSPY1, MSH2, TEX101, INHBB, FH, RNF148, PLAUR, TSPYL1, MIR142, MDM2, CCNE1, GJA1, GSTT1, CD4, ZNF461, DICER1, PDE11A, ERCC6, PTGDS, IGF1R,
NODAL, USP26, MIR372, FOXL2, CCL2, AGTR1, AURKB, NR0B2, CYP1A1, NR2C2AP, PLAU, POU5F1, PTEN, CDY2A, CDH1, BPY2C, ACE2, CFTR, SMAD6, AKT1, WDR77, GATA4, SERPINE2, IGSF1, NANOG,
NPY2R, MIR127, MIR367, DAD1P1, LRRC7, STK17A, ZDHHC14, RB1, G6PC3, PRMT5, NCOA4, DCN, HTT, MDC1, MCF2, AR, PDGFRA, GGNBP1, MIR373, HDAC3, MLH1, PDILT, BOLL, NUCB2, RET,
ETNK1, CCND2, SPATA9, DDX1, MDM4, ACE, APAF1, NDRG2, HSD17B3, TRPV1, ESR1, GAPDH, FSHR, FSHB, ADORA3, CCDC54, CDKN1B, TOP1, PTGS2, BRAF, CDADC1, POLG, SPAG9, PPP1R13L, KLK10,
AKR1E2, GSTM1, NKX3-1, NR2C2, CRIPTO, SUMO1, HLA-G, CYP19A1, CCDC6, DDX3Y, NR0B1, BRD4, RXFP2, SPRY4, PRSS21, DNMT3A, BIRC7, TPSAB1, MIR199A1, SOX9, HDAC2, TOP2A, VEGFA, FANCD2, BPY2,
IL1B, MCL1, CTAG1B, CYP1A2, EGFR, FAS, HPGDS, CASR, PHB1, KIT, PDPN, KITLG, MIR371A, INSL3, MC2R, MAPK8IP1, GPRC6A, ALOX12, TP53, SALL4, ENTPD5, KRAS, BPY2B, LEP, USP9Y,
ADM, BRD2, GHSR, CDY1, DAZ1, HMGA2, FXYD5, MIR17, MGMT, PDGFRB, CYP21A2, IL1RN, CYP17A1, ECM1, CYP3A5, CXCR4, INHA, GDNF, IL1A, BMP7, RNF14, TERT, HDAC1, PTPN23, SPAG5,
PRM2, BRD3, SOX5, EGR4, ERBB2, KLK5, HMGB1, WNT4, ERCC4, MSH5, RBMY1A1, GLUD2, SHBG, SRY, PRLR, SLC5A5, GHRL, BIRC5, ALOX5, XRCC1, CLU, HMGA1, GSTP1, BRDT, LHCGR,
IGF1, PARP1, CCR5, YBX2, NR5A1, XIST, NPY1R, DKKL1, AZF1, ESR2, DND1, RLN1, LGR4, HHAT, ERCC1, DMRT1, HSFY1, GCNT1, TP53BP1, HSD17B4, APOA1, NLRP7, FGF9, TGFBR3, FHIT,
UCK2, PRSS50, CYP3A7
